# FAD biosynthetic process

Organism: Mus musculus
Source: Gene Ontology annotations
Aspect: biological process
Evidence codes: IBA biological aspect of ancestor; IEA electronic annotation; ISO sequence orthology

The chemical reactions and pathways resulting in the formation of FAD, the oxidized form of flavin-adenine dinucleotide.

Genes annotated directly (1):
- Flad1 (flavin adenine dinucleotide synthetase 1): involved in, IEA; IBA; ISO

Identifier: GO:0006747
Synonyms: FAD anabolism; FAD biosynthesis; FAD formation; FAD synthesis; oxidized flavin adenine dinucleotide biosynthesis; oxidized flavin adenine dinucleotide biosynthetic process
Parent terms: is a FAD metabolic process; is a flavin adenine dinucleotide biosynthetic process
